Gene set: N-acetylglucosamine 6-O-sulfotransferase activity
Species: Homo sapiens
Database: Harmonizome dataset GO Molecular Function Annotations 2025
Description: Catalysis of the reaction: 3'-phosphoadenosine 5'-phosphosulfate + N-acetyl-D-glucosamine = adenosine 3',5'-bisphosphate + N-acetyl-D-glucosamine 6-sulfate. (Gene Ontology, GO_0001517)
Link: http://amigo.geneontology.org/amigo/term/GO:0001517
Set type: molecular function
Association: gene-molecular function associations from curated gene annotations
Measurement: association by literature curation

Genes (7):
CHST2, CHST7, CHST4, CHST6, CHST1, CHST3, CHST5
